Snoring
Rattus norvegicus, Rat Genome Database disease ontology annotations

Rough, noisy breathing during sleep, due to vibration of the uvula and soft palate.

Identifier: DOID:9000962
Synonyms: Snorings
Parent terms: is a Respiratory Sounds
Evidence codes: ISO sequence orthology

Genes annotated directly (2):
- Kmt2a (lysine methyltransferase 2A): ISO from ClinVar PMID:22795537
- Ddx3x (DEAD-box helicase 3, X-linked): ISO from ClinVar PMID:25741868
